Organism: Macaca mulatta
Source: Gene Ontology annotations
Aspect: biological process
Evidence codes: IBA biological aspect of ancestor; IEA electronic annotation

Genes annotated directly (3):
- PRKCSH (PRKCSH beta subunit of glucosidase II): involved in, IBA
- MET (MET proto-oncogene, receptor tyrosine kinase): involved in, IBA
- GFER: involved in, IBA

Genes annotated directly: involved in, IEA (12):
- ATF2 (activating transcription factor 2)
- CDK5RAP3 (CDK5 regulatory subunit associated protein 3)
- CITED2 (Cbp/p300 interacting transactivator with Glu/Asp rich carboxy-terminal domain 2)
- COBL (cordon-bleu WH2 repeat protein)
- HNF1A (HNF1 homeobox A)
- HNF1B (HNF1 homeobox B)
- LSR (lipolysis stimulated lipoprotein receptor)
- PCSK9 (proprotein convertase subtilisin/kexin type 9)
- PKD2 (polycystin 2, transient receptor potential cation channel)
- PROX1 (prospero homeobox 1)
- RELA (RELA proto-oncogene, NF-kB subunit)
- WNT4 (Wnt family member 4)

Further genes annotated to more specific terms (11):
CCDC39, CEBPB, DNAAF1, E2F7, E2F8, IL6, NPHP3, PCK1, PCK2, PROX2, ZIC3

GO term: liver development
The process whose specific outcome is the progression of the liver over time, from its formation to the mature structure. The liver is an exocrine gland which secretes bile and functions in metabolism of protein and carbohydrate and fat, synthesizes substances involved in the clotting of the blood, synthesizes vitamin A, detoxifies poisonous substances, stores glycogen, and breaks down worn-out erythrocytes.
Identifier: GO:0001889
Parent terms: is a gland development; part of hepaticobiliary system development
Child terms with annotated genes: hepatocyte differentiation (6); determination of liver left/right asymmetry (5); liver regeneration (2)
